# epididymis

Organism: Homo sapiens
Source: Harmonizome dataset GeneRIF Biological Term Annotations
Set type: biological term
Association: gene-biological term associations from literature-supported statements describing functions of genes
Measurement: association by literature curation

A system of ductules emerging posteriorly from the testis that holds sperm during maturation and that forms a tangled mass before uniting into a single coiled duct which is continuous with the vas deferens. (BRENDA Tissue and Enzyme Source Ontology, BTO_0000408)

Genes (31):
GUCY2C, NPPC, ESR1, SPAM1, CD52, FSHR, ROS1, HCRTR2, LCN6, SPAG11B, SEMG2, MME, DEFB132, MFGE8, VDR, CRISP3, PLCZ1, OXTR, OXT, EPPIN, FOLR1, MIF, CFTR, HCRTR1, HCRT,
AGER, COL18A1, FGF8, NPC2, WFDC2, GAPDHS
